microRNA set: THBS4
Species: Homo sapiens
Database: miEAA, NPInter mature

microRNAs (39):
hsa-miR-1227-3p hsa-miR-130b-3p hsa-miR-137-3p hsa-miR-181a-3p hsa-miR-181b-5p hsa-miR-181c-3p hsa-miR-181d-5p hsa-miR-186-3p hsa-miR-188-3p hsa-miR-192-3p hsa-miR-19a-3p hsa-miR-19b-1-5p hsa-miR-19b-2-5p hsa-miR-204-3p hsa-miR-204-5p hsa-miR-2052 hsa-miR-211-3p hsa-miR-2117 hsa-miR-216b-5p hsa-miR-296-3p hsa-miR-3133 hsa-miR-32-3p hsa-miR-320a-3p hsa-miR-320b hsa-miR-320c
hsa-miR-320d hsa-miR-424-3p hsa-miR-4262 hsa-miR-4279 hsa-miR-4282 hsa-miR-449b-3p hsa-miR-548c-3p hsa-miR-610 hsa-miR-629-3p hsa-miR-6866-3p hsa-miR-877-3p hsa-miR-9-3p hsa-miR-92a-1-5p hsa-miR-942-5p
